Organism: Homo sapiens
Source: miEAA, miRWalk GO mature

microRNAs (53):
- hsa-let-7a-5p
- hsa-let-7f-5p
- hsa-miR-106a-5p
- hsa-miR-106b-5p
- hsa-miR-10b-5p
- hsa-miR-1229-3p
- hsa-miR-124-3p
- hsa-miR-125a-5p
- hsa-miR-1260b
- hsa-miR-132-3p
- hsa-miR-145-5p
- hsa-miR-146a-5p
- hsa-miR-146b-5p
- hsa-miR-17-5p
- hsa-miR-182-5p
- hsa-miR-19a-3p
- hsa-miR-203a-3p
- hsa-miR-205-5p
- hsa-miR-208a-3p
- hsa-miR-208b-3p
- hsa-miR-20a-5p
- hsa-miR-20b-5p
- hsa-miR-21-5p
- hsa-miR-28-5p
- hsa-miR-298
- hsa-miR-299-5p
- hsa-miR-302a-3p
- hsa-miR-30c-5p
- hsa-miR-320c
- hsa-miR-335-5p
- hsa-miR-345-5p
- hsa-miR-363-3p
- hsa-miR-372-3p
- hsa-miR-423-3p
- hsa-miR-503-5p
- hsa-miR-505-5p
- hsa-miR-515-3p
- hsa-miR-519a-3p
- hsa-miR-519b-3p
- hsa-miR-519c-3p
- hsa-miR-519d-3p
- hsa-miR-519e-3p
- hsa-miR-520a-3p
- hsa-miR-520b-3p
- hsa-miR-520h
- hsa-miR-572
- hsa-miR-639
- hsa-miR-654-3p
- hsa-miR-657
- hsa-miR-93-5p
- hsa-miR-942-5p
- hsa-miR-96-5p
- hsa-miR-98-5p

microRNA set: GO0043068 positive regulation of programmed cell death
